GO term: neurotransmitter secretion
Species: Sus scrofa
Database: Gene Ontology annotations
Description: The regulated release of neurotransmitter from the presynapse into the synaptic cleft via calcium-regulated exocytosis during synaptic transmission.
Identifier: GO:0007269
Synonyms: neurotransmitter release; neurotransmitter secretory pathway
Parent terms: is a neurotransmitter transport; is a establishment of localization in cell; is a signal release from synapse; part of chemical synaptic transmission
Child terms with annotated genes: synaptic vesicle exocytosis (37); gamma-aminobutyric acid secretion, neurotransmission (1); evoked neurotransmitter secretion (1)
Aspect: biological process
Evidence codes: IBA biological aspect of ancestor; IEA electronic annotation

Genes annotated directly (3):
- LIN7A (lin-7 homolog A, crumbs cell polarity complex component): involved in, IBA; IEA
- LIN7B (lin-7 homolog B, crumbs cell polarity complex component): involved in, IBA; IEA
- PDZD11 (PDZ domain containing 11): involved in, IBA

Genes annotated directly: involved in, IEA (4):
SYN3, SYN2, SYN1, LIN7C

Further genes annotated to more specific terms (38):
- BEST1 (bestrophin 1)
- CADPS (calcium dependent secretion activator)
- CADPS2 (calcium dependent secretion activator 2)
- CPLX1 (complexin 1)
- CPLX2 (complexin 2)
- CPLX3 (complexin 3)
- CPLX4 (complexin 4)
- DOC2A (double C2 domain alpha)
- DOC2B (double C2 domain beta)
- DOC2G (double C2 domain gamma)
- EFR3A (EFR3 homolog A)
- NAPA (NSF attachment protein alpha)
- OTOF (otoferlin)
- PRRT2 (proline rich transmembrane protein 2)
- RAB3A (RAB3A, member RAS oncogene family)
- RIMS1 (regulating synaptic membrane exocytosis 1)
- RIMS3 (regulating synaptic membrane exocytosis 3)
- RPH3A (rabphilin 3A)
- SNAP23 (synaptosome associated protein 23)
- SNAP25 (synaptosome associated protein 25)
- SNAP29 (synaptosome associated protein 29)
- SNAPIN (SNAP associated protein)
- SNCA (synuclein alpha)
- STX11 (syntaxin 11)
- STX2 (syntaxin 2)
- STXBP1 (syntaxin binding protein 1)
- STXBP2 (syntaxin binding protein 2)
- STXBP3 (syntaxin binding protein 3)
- SV2A (synaptic vesicle glycoprotein 2A)
- SYT1 (synaptotagmin 1)
- SYT13 (synaptotagmin 13)
- SYT2 (synaptotagmin 2)
- SYT4 (synaptotagmin 4)
- SYT5 (synaptotagmin 5)
- SYT8 (synaptotagmin 8)
- SYT9 (synaptotagmin 9)
- UNC13A (unc-13 homolog A)
- UNC13C (unc-13 homolog C)
